cataract 3 multiple types
Homo sapiens, Alliance of Genome Resources disease annotations

A cataract that has material basis in heterozygous mutation in the beta-B2-crystallin gene (CRYBB2) on chromosome 22q11.

Identifier: DOID:0110269
Synonyms: cataract 3 multiple types with or without microcornea; Cataract, Congenital, Blue Dot Type, 2; CTRCT3
Parent terms: is a autosomal dominant disease; is a cataract
Evidence codes: IAGP association of genotype and phenotype; IEA electronic annotation

Associated genes (1):
- CRYBB2 (crystallin beta B2): implicated via orthology, IEA based on Crybb2 (Mmu) | implicated, IAGP
